male reproductive gland
Homo sapiens, TISSUES (Jensen lab), knowledge channel; confidence from 1 to 5

Identifier: BTO:0000080
Parent terms: is a endocrine gland; part of male reproductive system
Child terms with annotated genes: gonad (3755); prostate gland (448); testis (3755)
Aspect: BrendaTissueOBO

Genes annotated directly: confidence 4, UniProtKB-RC (4122):
FARSB, EIF2B4, CAMSAP1, PALB2, OR2AT4, SLA2, FBXO38, HAT1, DNLZ, FAM194C, NEGR1, LRRC19, PIWIL1, DDX19B, ACSBG1, ZNF100, H3BT92_HUMAN, NSUN3, ANKRD12, SLC35G3, NPAT, EIF5B, TNFRSF6B, SPACA7, GPHN,
HAS3, ZNF551, SUCO, CNST, PPP1R42, NUP153, NLRP4, JAKMIP3, RRP15, PPIP5K1, MDH1B, TUBA3C, GRPEL1, BLTP2, RPLP2, CEP70, ZNF8, SPAG5, CTSS, OR4D5, SHMT1, CLEC4M, NGRN, ADCY5, GNG11,
SERBP1, AKT3, HPS4, SDF2L1, LYAR, OR10C1, RTCB, COA7, MORF4L1, CLPB, OOSP2, CDK5RAP2, WNT7B, ODAD3, ZMYND19, RAPGEF1, CHPF, SYNE2, BRAT1, TEKT5, PPM1M, RGSL1, FOXM1, NACA, RBM5,
MYNN, PDP2, RAE1, CDHR1, RGS7, GBP3, SOX12, CSNK1A1L, ANO4, CCDC146, SHBG, GK2, PSMD6, RUFY3, TBC1D26, LARP7, MED29, CEP152, SHARPIN, ANKRD49, DHX40, DEPDC7, CCRL2, SECISBP2L, PPP1R13L,
CEP43, ST7L, TRAF5, HSD17B6, NAT10, RAD9B, DPPA4, SUN5, B3GLCT, PDE8A, DMRTA1, ZNF746, GLUL, ARHGAP19, CRAMP1, ULK3, ORMDL2, KPNA2, SREK1, CIMIP2A, CELA3A, AP3M1, AL117481, TOPBP1, EFCAB3,
SDCCAG8, ZNF606, TEX101, MED4, PPP3R2, CTSF, HYCC1, CST9L, LRRC3B, PACSIN2, MYOM3, CDK5, ATP11B, COXFA4L3, TMEM106A, OPA3, PASD1, ANLN, PTBP3, TXNDC2, CFAP58, SLK, DNAJC16, ZBTB17, NFXL1,
ZNF439, STAG3, RAD51, MCMDC2, DAZAP2, LSR, SPHK1, LRRC55, PLAT, GNAQ, RNF123, CDC42EP3, HERPUD2, RET, FIP1L1, NUBPL, CDC20, REV1, BLOC1S3, AURKC, B3GALNT2, CASP1, EGR2, FSAF1, TRPC4AP,
ARFGAP2, SUMF1, TMEM127, CSRP3, PRPF8, GTF2A1L, PNPLA8, FEZF1, B4DLE8_HUMAN, KLF7, SGSH, NSMCE3, LYZL1, SSMEM1, APOLD1, ZNF586, ARNT, USP26, PARD3, ZNF264, RAB11FIP5, RNF38, IGFBPL1, USP46, MLLT3,
TTLL4, CLEC1B, TP53TG3B, ABHD12, NELFA, CFAP45, DOCK11, ZNF567, SIRT3, FAM184A, KMT5A, GPRIN1, MIER3, DAP3, PSMD2, SERPINB9, ZNF202, SELENBP1, SP8, DAOA, BTBD6, VPREB3, PLEKHG4, ZNF680, DUSP10,
TRAPPC11, SPG11, KLHL13, NR6A1, FAIM, PLCB1, ZFPM2, LEMD3, RSPH9, CHST9, ZBTB10, SELENOW, CXCL16, SCYL1, RBMX, ZNF501, PARPBP, KRTAP21-3, TERB1, ZPBP2, SPDEF, SPATA7, KIF27, TP53TG3C, SMAD3,
ACTR1A, DHX57, GLIPR2, REC114, SEPTIN6, DAZ1, MRPL51, VPS8, KMT5B, ITPRIP, Q02387_HUMAN, TTI1, RFXAP, LYZL6, BIRC8, ZSCAN5A, E2F7, IWS1, UBA2, C1orf198, TAX1BP1, ING1, SPANXD, SZT2, OR5A1,
CLUH, MPI, TTK, SMG5, CNOT6L, CMTR1, HTR2A, LANCL1, RCAN3, CUL7, IDH2, ACP4, MTMR2, SLC41A1, FAM53A, OR2AG1, ZNF451, FRYL, MRTO4, HLF, SEPTIN10, KIN, RTKN2, LMBR1L, PLCG1,
CCIN, SRSF5, NHERF2, CCDC14, PRDX6, DDI2, SLC25A33, INTS8, POMT2, DNAJC15, VPS35, DNAJB8, KIF21A, EPHA6, HK2, SERPINA5, RBM19, PDHA2, SUPT20H, SCAF8, EFHC2, GBE1, ATG4B, RBMY1D, SUGP1,
ACRV1, HENMT1, DPP8, ELOVL2, ZNF577, OR2L2, VCL, TPGS2, EIF5A, DMD, GSC, GRINA, ACTR1B, C3orf38, ADRA2A, SMYD3, INPP5F, ULBP3, SYNJ2, ANO6, PAOX, GLB1, RSPH1, TM2D1, IFT122,
SLC6A16, ABCB5, DGKE, SIGLECL1, TCP11, CEP97, ZNF709, SS18L1, HBP1, SRSF12, PKD2L1, METTL2B, SENP5, SLC2A8, CCDC81, ZNF879, HPSE2, TAF15, ZBTB14, PLAAT2, ATG10, UNC45A, TTLL3, RNF125, H3-3A,
PRPF6, NME9, MTBP, HYPK, RMP64, EPPIN-WFDC6, RNPC3, M1AP, SAYSD1, P2RY14, PTP4A2, TTLL5, PRUNE1, BAGE5, SERPINB6, TSSK1B, PDGFC, NUP35, SPACA4, ZNF135, LNX1, MITD1, ZNF300, ASB9, GDF7,
AIG1, EHMT1, CPLANE1, LPAR1, IGLL1, PCGF6, RBPJ, ZNF419, RBM4, TMEM209, DNAI1, COG4, HIPK2, PRPS2, IFT56, PRKAR1A, INTS7, SERAC1, NUP155, BPIFA3, COQ9, CALHM6, ZNF555, EDC4, PTPRG,
KRT23, RNFT1, OR1J4, DEFB128, GPS2, ELL2, PDSS2, VIRMA, PTPN12, NOP53, WSCD2, SETD2, MYO7B, DDX28, DEFB118, MAMLD1, SUV39H2, DYNC1LI2, NKAP, DERL3, MSR1, GRK5, PLEKHN1, PSMA5, SLCO2A1,
GTPBP4, RFWD3, AKAP4, TLR2, CAND2, B2R5R8_HUMAN, TUT1, CCDC9B, ASB14, TADA3, SFRP4, WDR45, CDY1, ZGLP1, URI1, DNAJC5G, DGAT2, RFX7, ABCC12, NEURL4, LMLN, MFAP3, UTP15, P4HA3, TGIF2LX,
SYCE1, OR56A4, TMEM239, SETD9, OR13A1, SLC9B2, THPO, ZNF385B, CDC25B, LRRC41, FBXL19, HSF5, PAK1IP1, SYPL2, PLSCR4, SLC9C2, XPO7, NPPA, ARHGAP30, CCDC92, THAP12, SRSF2, TADA2A, THOC7, RALGPS2,
DKKL1, RAB5C, GALE, EPHA10, CSTF3, SLC30A4, AHNAK2, STXBP3, F8WCA3_HUMAN, TNFRSF8, IFT70A, CLEC12B, GNA12, FRMPD1, B4GALNT2, GLIPR1L2, PON2, WDR24, CASKIN2, CEACAM21, ZNF608, PIP4P1, GARIN3, FOLH1, LMNTD1,
BAG3, TBK1, WDR26, PGAP4, LAMB4, BCAR3, CCT2, LMBRD2, CCDC13, TES, SDF4, DNAJA1, TPK1, ADAM20, HMCN2, NXF2B, GRHL3, MRGPRX3, TLE4, OR7C1, CCDC38, ADARB1, NCAM2, TP53INP2, AHCY,
GOLGA5, HSDL2, SRPX, ARMH4, PPP2R1B, PDILT, FARP2, RFESD, TDRD12, CCNY, CEP192, ROPN1, FAM111A, KCNE1, BLZF1, LRRC37A3, PPP1R3F, KCTD18, ELOVL5, SGMS2, DUSP7, RGPD5, PFDN4, NUP58, SLC44A2,
OR6F1, MCF2, NFRKB, FUT4, PARN, UBE2D3, TMEM42, ACAD10, TAF1L, RBMXL2, PSMD14, TIGD4, THOC2, GOLGA8F, MGST1, NASP, RAD23B, PXT1, ZPLD1, DNMT3A, CDC50A, GPS1, B4DIM8_HUMAN, PPT1, DHX15,
RAB37, RAPGEF4, TOPAZ1, PIGO, ARHGEF3, OR52E8, IL11, CFAP43, SLC14A2, HSPA4L, C1QTNF9B, CYTH2, SLF1, ULBP1, ABHD1, TDRD6, LOC440335, ARHGAP33, PIN4, DCDC1, SPEF2, TNFAIP3, MOK, SEC63, TP53BP2,
SEPTIN2, TMPRSS2, DEDD, MAP1LC3B, SPATA2, RPL41, LIMS3, FIMP1, TRIM36, SRRT, ENGASE, FOXJ1, YTHDF2, NDE1, DCST1, LATS2, TMCO5A, DCST2, TPP2, HMGB1, NEK10, CENPC, SET, OR6V1, ZNF701,
MTMR9, LPIN1, SLIT3, ZBTB33, PMFBP1, ANGEL1, JPT2, EIF2AK4, GALNTL5, TRMT1L, LIG3, ETNK2, UBE2D2, CCZ1B, TXNRD1, TTLL2, IGSF1, KDM4C, FREM1, CNOT1, TWF2, PUS7L, GTF2H3, ZNF550, ZNF653,
DYNLRB1, NUDCD2, STK33, MRPS5, CFL1, ZNF839, OR52K1, PPP2R5A, C16orf78, KIFC3, KCTD9, CNOT10, H3-3B, CEP120, LRCH3, SMNDC1, MYB, MYO9A, KLHDC10, ADAD1, TFIP11, DDAH1, CBLL1, TRPS1, ARL8B,
SEL1L3, SF3B2, KCMF1, MIEF1, ELOA2, KREMEN2, DRC4, PLS1, CDH2, BRCA1, PAPOLB, TNS2, POMT1, C20orf141, SSPN, SPC25, RPS10, WNT2, FMO5, MBOAT2, GPR135, ZRANB1, PCDHB8, TVP23C, CAPSL,
TEKT2, LYPD4, ETV2, RAD23A, SIN3A, KIF9, FANK1, LRTOMT, SLC25A31, IL4I1, SUPT6H, UBTF, TGFB3, STARD9, SUGP2, TP53I11, MICAL3, SLC16A9, DYNC2H1, ARFGEF1, CST6, STRA6, CACYBP, MTX1, ARHGAP45,
WBP4, PIGT, TOP3A, PIF1, NFX1, GLRX5, DAGLB, PPIB, CFAP263, CTCFL, ZDHHC19, COPE, TSPY1, DHRSX, PGRMC2, KIF22, SERINC1, SNRNP48, NPHP4, HDHD2, PIK3C2G, FYTTD1, OR10J1, DUSP4, C18orf54,
KPNB1, LBX1, VSIG10, ADORA3, DHX33, ANKRD20A1, EIF2B3, ZNF334, ZNF705B, RHOXF2, ATIC, HDAC11, SOX30, HSFY1, SPINK2, TMEM182, LYRM2, CIMAP3, ZNF431, ATP5PO, ULK4, TAF5, MAP3K13, LZTS2, POGZ,
ZKSCAN8, PIP, ZSCAN31, SIAE, TCTN3, TMOD3, PPP1R35, ANKMY2, PLD1, ACTR8, DDIAS, KEL, EGFLAM, ODF2, SMIM12, SMOC2, DMRTC1, ATP8B3, HACD2, PSMC1, KPNA3, PCSK4, MYEF2, LRWD1, DSTN,
TECPR1, CELF1, MADD, CCNG1, XPO1, ATP1A4, CPSF2, ZNF182, NIPBL, ARHGAP5, ASMTL, THAP6, TIPARP, KIF24, TP73, TESMIN, ARFGAP3, GORASP2, TBC1D5, FBXO21, CGAS, FBXL22, CTAGE4, MYBBP1A, SPATA18,
DENND1B, INCA1, NPNT, CDY1B, RBM44, KLHL10, PCYT2, DNAAF19, DALRD3, SSX2B, BOD1, AOPEP, ARHGAP22, GABPB1, UNC50, OR7D4, PSMD12, LIPE, SLC39A10, GOT1, ME1, FRMD8, RARS2, KLC4, MIOS,
CPEB3, ZNF599, ESYT3, DNAH3, ZNF611, LLGL2, ADH1B, RABEP1, XPO6, FBXW5, FOXD4, TEKT4, SUB1, TMEM64, MTHFD2L, HORMAD1, GMEB2, NOXO1, DNAAF1, PNRC2, MED22, SUN1, BMX, SLC2A4RG, CHMP4A,
TLCD5, SPATA9, CEP170, ADCYAP1R1, SRRM2, SUFU, HSD11B1, MCM3, NID1, NOSTRIN, USP12, PGK1, CPD, GBP4, ASAP3, AKR1B15, SETD4, ANP32B, KIF2B, MARCHF10, KATNBL1, PRKAR1B, LETM1, RFX4, ZBTB8B,
RCBTB1, IFIT1, ZNF24, CCDC180, PGLYRP2, FBXO15, EPS8L2, CMTM2, RUVBL2, USP36, MYO1D, BCL2L13, ZNF18, MBTPS1, SNX11, EIF5AL1, ZNF77, ZFP42, ZNF474, FKBP15, TBC1D32, PRKAR2B, PSIP1, IPPK, CXCR3,
FAM220A, RHOT1, AK8, PPP1R12A, ISY1, LRRN1, CXXC1, PDGFD, REV3L, MAN2A2, PPM1E, HEY2, FBF1, CLEC10A, RAB6A, SPHK2, RBBP8, NSUN7, ELOVL7, GPN1, KIF4A, DNAJC10, LCP1, ATPSCKMT, PCP2,
CFAP74, EYA4, OPTN, TAB2, ANO1, AP2B1, RGPD6, XPR1, PSMA1, SNW1, NEDD1, TYW1, KLHL12, SPAG11A, VCPIP1, TENT4B, ILKAP, LYZL2, MAK16, G3BP1, SIPA1L2, ZDHHC21, RNF146, ZNF280C, GTF3C4,
MRRF, DGKD, APOA1, EIF2S3B, PNMA1, CALCOCO1, SNCAIP, TFG, WDR41, RNF168, ATP6AP1, WASHC4, ASB7, MFSD1, AKNAD1, MUC19, MTA3, IL17RD, ZBTB6, VRK2, UBR2, KLF17, SLC10A7, PXDNL, PPM1K,
FBXO24, PRR7, STAT1, ATP11C, NEMP2, GGA1, KCNMA1, CFAP54, SIRT2, SRP14, RNF185, SPANXA2, DZIP1L, MOV10, NUP42, CREBRF, RAD21, RPS20, SLC41A3, UNC80, FOXP1, OR10AD1, SCARB1, GDPD5, ZNF618,
MTX2, GK, GARIN2, VIM, MCPH1, AGBL3, NANOS2, KDM2B, THBS1, PPP1CB, GPAT3, PLK4, DDX25, KIAA1549, SPO11, TMEM31, TAF6L, NANOS1, ARHGAP42, IQCE, RABGEF1, SPA17, TRIM17, ZNF395, ZNF19,
EXOC1, DMRT1, ELP4, RNF138, OR5L2, CYB5R4, DEFB119, UBAP2, CDK8, FXR1, KCTD12, EPHX1, DSG4, PIK3C3, H2BC1, EFCAB10, FAM163A, DNAJA4, ZBTB32, FBXO4, GASK1B, ADD1, HEATR9, CLN3, WFDC11,
SUPV3L1, DYNC2LI1, GKAP1, TWF1, KIFAP3, CYB5B, GPD2, ZDHHC23, CCDC40, ILDR1, APLF, UTP6, OR51G1, PRKACB, ZNF398, DPT, OVGP1, PIGB, SV2B, L3MBTL4, GLIS3, EML6, RNH1, MSMP, NAA60,
GJA9, ALG5, NAA38, ZMYND10, CERS3, VIP, LHX8, MAN1B1, ROPN1B, IDE, ZNF677, DPP4, MAGEH1, TEX11, INPP4B, IGSF11, MAEL, TCP10L3, DNAJB1, STAM2, CFAP221, CDYL, RGL4, MSH4, ZNF383,
ODF2L, ZFAND4, PIGL, MSMO1, BCL2, NHLRC3, EIF4B, PLAGL2, WDR44, TGFBR1, PPP1R36, DPY19L3, C1QTNF9, ESPN, SLC25A30, FAM13B, XRN1, SEC14L1, GPAA1, AGXT2, PELI2, ITGA4, FAM131A, TGIF2LY, ELMOD2,
IFT172, MBNL3, CKAP2L, FAM76B, OR4C13, LRPPRC, KIF18A, ZFX, PCID2, ISYNA1, PHB1, FMR1NB, TTC28, DNAJB6, CCDC126, XPNPEP3, NTRK1, STK25, LEMD1, TSPYL5, RIC1, TRUB1, CATSPERG, EML5, CETN1,
ZNF345, XPC, PTCHD3, HLTF, MAP10, WDR62, NINL, ZNF177, ZNF714, PIWIL2, SP1, DIS3L2, ORMDL3, OR2A5, LIN7B, CUL3, LPGAT1, ALDH1A2, EQTN, UNC119, DNAI4, TCP10L, ABCC10, BSPRY, RNF32,
ARL1, TEX38, FHOD1, ST14, GADL1, TFDP2, DMRT2, POC5, DNAH1, GDAP1, ARL13A, ZCCHC13, MBD4, WIPI1, HGD, INO80D, TPTE2, SLC30A9, TIMM8B, KRT33A, SHISA2, TXNDC16, CT83, ALKBH7, SLC36A1,
ARID4B, CIP2A, TBC1D4, UBR3, LSG1, NPY1R, MOV10L1, BRMS1, RHEB, SEC16B, TEX13A, SACM1L, USP9Y, EGLN2, TRMT44, CDY2A, PDZD8, PRPS1L1, DNMT3B, ZFP90, PRKD1, STPG1, NRBP2, KDM3A, UBR7,
SCAF11, SCARF1, MAP7D3, SUN3, CCDC181, LRRFIP2, ZNF346, CFH, SLC12A6, ALS2CL, PKD2L2, KIF3A, RNF114, RBL1, DCXR, SLC24A4, GPCPD1, HDAC2, LGALS8, CD46, YWHAZ, BRAF, DEFB127, TRAPPC2, ARMCX3,
ACTL7B, RNF4, KATNAL2, TMEM63B, WDR74, SPMIP4, LOXL4, PSG3, DNAJC25, C2orf66, RAB33B, INTS1, GLRX2, FGF22, SSX3, VEZT, FAM241B, NBL1, FNDC8, LINC02903, GPR137, CAMP_HUMAN, MAGEA1, ZNF730, ADCK5,
PTGES3, CIZ1, PFDN2, BBS5, SEPTIN4, DZIP1, MFN2, COTL1, GNPTG, ADCY10, TRIM34, MTUS1, ALMS1, SHB, KLHL7, NBPF4, TCAP, MR1, VDR, EBPL, SPAG17, OR9A2, SLC8A2, KLHL15, GPC5,
RAB5B, TEAD2, CLGN, ADGRF4, LSM14A, TLE3, STAT4, DNAL4, OLA1, MACROD2, CEP164, MTMR6, SUMO2, DPYSL2, B3GNT2, DCAF16, RFX6, CUL9, ZNF596, PELO, CATSPERD, DEFB123, RRP1B, JUN, ZNF652,
ZNF513, EDEM3, FEZ2, CDC42BPA, PROCA1, MCM4, YPEL1, PLBD2, DSN1, ANTXR1, GSG1, EML3, KLHDC3, E2F8, KDELR2, SSUH2, PUS10, CHFR, SLC16A10, TSACC, TMEM200B, OR52H1, CIMAP1A, GLT8D2, OR5B2,
PPP1R12C, MUC4, DEFB129, NUB1, TCP1, TM4SF19, XKR9, ARMCX4, TTLL7, ZNF692, RPS6, LRRK2, EPHX2, CSNK1G3, TUBA3E, KIF3B, SGMS1, TOM1L2, ROPN1L, EMILIN3, F3, AGBL2, AP5S1, ANKRD37, MIA2,
PPP1R2, SPATA31D1, MCM8, SLC1A6, PDP1, AKT1S1, RECQL5, LCA5, PARP11, CSPP1, ADGRF2P, SLC26A9, PSAPL1, SPEF1, ARHGEF39, ZNF552, IQUB, GOLPH3, CTAGE1, TP53TG3, TBC1D13, TECR, PARP12, NLRC4, LDLRAD4,
GLIPR1L1, RBMXL3, SRP19, LAMP1, GAB1, HADHA, SLC26A2, ATP8A2, NCOA7, CLMN, PHF7, ZNF284, TARM1, SH2D4A, MYC, USP40, PPEF1, GNA13, NR2C1, HOMEZ, DNAJB13, KAT2A, TMPPE, ZCWPW1, ELMO2,
PRM2, STRBP, CAND1, CSTL1, HRG, SCML2, RNF17, AMBRA1, IRF2BP1, USP6NL, CTRB2, ABHD17A, NEIL2, OR4M1, GOSR1, KLHL25, WASF2, SIRT1, HS2ST1, ZNF347, ZNF782, GRK4, SLC35A5, HOXB13, B2RA73_HUMAN,
S100A4, ZBTB44, RNFT2, TEX10, ZNF227, ZNF738, ZC3H18, HID1, LRRC46, DEFB106B, BAZ2B, BDP1, LHX9, ORC6, CDNF, TRIM6, CCDC116, NUP107, ASB17, SSNA1, DIDO1, SAXO6, SMG8, CC2D1B, PCDHB13,
H2BW1, TOLLIP, ZBTB21, RAP1B, RBPMS2, ENPP6, OTUD6A, MEP1B, FAF1, OR10A3, GRB10, KLK7, H3-5, LANCL2, TOMM40, ERI2, SLC9B1, PRSS54, FLT3, SAXO1, AHCTF1, NBPF11, GSTO2, DEK, ACKR3,
THBS2, SMC4, HSFX2, SMCO3, THOP1, ZC3H14, CEP128, CNTD1, CYP4F22, ZNF219, SEMG1, PTK7, SOCS5, GAREM1, EIF2AK3, ASNS, NAIP, RIPOR1, OR51S1, DNAAF6, H2AC1, EIF5, GNRHR2, BTBD9, DENND2C,
GXYLT1, AKAP8, IGFBP7, MED6, SPATA17, ACTL9, OR4F6, TTC8, STMN1, MIB2, TSPYL6, SUPT4H1, MYL5, NR4A2, KDM1A, C1QTNF6, USP1, OTOA, DEFB125, RBMY1J, HARBI1, LIN7A, RASSF6, ACE2, CTAGE8,
MRPS31, ALKBH2, IL1RAPL1, SGPL1, NEIL1, PTGR3, IST1, NSUN4, MTPAP, FAR2, C5orf46, SUMF2, GPR87, LRRC52, RMND1, CEP19, LAMP3, HSP90AB1, LSMEM1, HERPUD1, POC1A, DPEP3, RFX5, ATP5IF1, EP400,
SOS1, ASCC3, RPL31, ANKRD28, RRP1, IL20, BRME1, TDRP, SLC9C1, CUL2, ARFIP2, FAM107B, MAMDC2, LIN9, VTCN1, TACC1, MRPL33, MAPK15, PPM1A, INTS13, CHCHD4, RBSN, TMC1, CSTF1, ATF7IP2,
ABHD15, HMX2, PTTG1, DNAH7, VPS51, TTI2, AMOTL1, MELK, CRYGB, NUP210, DPY19L1, PRLR, PARG, CHD1L, CRYGD, CNN1, PFKFB4, LIG4, SIRT7, TSSK2, UPF2, SBNO2, FARSA, ZNF107, TRIM11,
STEAP2, PCM1, PRKCI, CAPS2, DYNLRB2, EPC2, ZNRF1, CCNL2, OR1E1, SLC6A8, PRSS38, MAP4K5, CCNI, HSPH1, SLC16A7, PLEKHH3, H3BM72_HUMAN, ZNF678, SPRTN, VSIG1, CDK16, GIMAP2, SLC31A1, DYRK1B, SUPT3H,
OR4K1, XRRA1, CCDC88A, PKD1L2, IRAG2, RFFL, FGFR1, USP16, P3H1, EPB41L5, POFUT4, PTGDS, ZPBP, ZNF25, EID3, LUZP4, STK39, INO80, AP1M2, SMAP1, SIK1, USP13, TJP2, CYLC1, TPX2,
TXNDC9, EPRS1, ITGAV, LYPLA2, SEPSECS, PRKACG, ZNF333, ZNF385A, RBAK, SMCHD1, NBPF3, USP21, RCBTB2, TPM4, SYTL2, SEC16A, JRKL, GPBP1, PTP4A1, ITPRID2, KNL1, NICN1, NTF4, LRTM2, PRPF40B,
ZNF676, SNX10, TREX1, ZMAT2, SLC2A5, A8K613_HUMAN, ABCA5, SMN1, SPATA32, MSH2, OR6K2, VSNL1, PDZRN3, TSGA10, FBXO7, MAGEA3, KRTAP6-2, FTHL17, GAPDHS, MYL12A, CYP27C1, TYRO3, MARVELD3, LIMS1, ZNF326,
RHOXF1, ZNF331, TUBA3D, HPD, SCML4, CADPS2, LIAS, CYTIP, TMED5, KLRK1, CHD5, ZNF443, SLC36A3, CARF, ANKRD13B, DYRK4, AGPAT3, KAZN, DIS3, IL7R, TRIM24, NT5C1B, UHMK1, AFF3, ERMP1,
ERRFI1, IFT80, WBP2NL, BOLL, B4GALT1, DEFB107A, MUC6, PRMT2IP, SPOCD1, MKRN1, RFC1, ZNF610, TGM4, ETF1, VIPR1, FSCB, ERLIN2, MIS18A, PDGFB, DAZ2, PLPP5, FBXL7, MICAL1, GMPS, OBI1,
ZNF473, SESN2, TRIM37, INSL3, FAM20A, FATE1, KMT2C, SDC2, CCAR2, ANKRD23, LPCAT4, GPRC5D, SMURF1, ARSD, SIMC1, TLCD3B, COL6A5, CYP39A1, SPATA31E1, RPL13A, SYCE2, RASGRP1, SHCBP1, TP53TG5, ZFP28,
TTBK2, CTNND1, SPACDR, SERHL2, EEF1E1, PSEN2, NUP98, ESCO2, CCP110, TRMT61A, PXN, ZXDC, SAMD9, LYPLA1, SNX14, ERLN, DNAH5, RFX2, KIAA0319L, TLK2, MLF1, ADRA1A, VRK3, IHO1, DPPA3,
CACNA1H, ZNF302, HACL1, HSPB9, CASC3, SECISBP2, HEXIM2, MTFR1, PP2D1, ARHGAP20, ZER1, RAP2C, SACK1H, ADRB2, MRM1, PROK1, SIRAL2, GOLGA8G, ATG7, TTBK1, SAXO4, SNRNP27, ACACA, IFT57, WIPI2,
TLR5, WDR75, ZFY, AREL1, ADAM18, PSMA8, RSPH6A, RANGRF, FOXD4L1, FGD4, MED31, ZDHHC4, RANBP3L, RNF113B, PRDM4, FHL5, DNAJB14, CDCA3, ART5, LGI4, TMEM168, OR51E1, NDN, ZNF814, CDC42EP4,
ITPRIPL1, UBE3D, BBS4, ZNF433, SMG7, RB1, KAT5, DIO2, NPFF, DHCR24, RBM14-RBM4, GIPC2, PPP2R2C, USP8, RPGRIP1L, GOT1L1, ARRDC4, CST8, NCAM1, ACTG2, CHDH, DNAH8, DCAF15, LYPD6, MTREX,
ZNF165, KANSL3, NUF2, STOML1, GRIPAP1, GRHPR, PRKN, CATSPER1, PCDHB7, RNF144B, DMAC1, SHC4, RHBDL2, ADGRA2, CNOT2, VWA1, IFT43, PRRT2, KLK3, SENP1, RBM33, IL17RE, LRRC37B, USP47, POU2F3,
BPIFB2, SRRM1, SHPK, OR13C5, MB21D2, CRISP2, CCNB3, TAF9, CDK2AP1, PACRG, COX7A2L, SLC25A27, SGSM2, TPRKB, STX2, PCIF1, SLC19A2, SLC25A45, TRAF6, PIP5K1B, SPACA9, OR2L3, SNX1, ANKLE2, ZNF507,
MYO7A, CREM, RADIL, GAA, WDR13, SYCP2L, PPP2R5E, SLC45A3, SLC6A2, NEFH, BRDT, ARV1, CDR2, SETD3, XKR3, RPL3, ZNF454, TMEM132B, PSMD5, PTPA, RLN2, PDE9A, EFCAB6, MIER1, ZNHIT3,
RBL2, HP1BP3, PEF1, DEFB108B, C1orf56, DLEC1, OSCP1, STX4, RBM10, METTL15, AQP8, RAN, ATP10A, MROH7, ZNF688, ENDOV, COPB1, IZUMO1, DDX10, NUDT16L1, PELI1, EZH2, FCGR2A, STK36, PRKAA1,
CDKN2AIP, INHA, ATL3, PIGN, ANO10, AIF1, RCOR3, RAI1, PNLDC1, CTPS1, DCAF6, NRDC, BLVRA, SPATA31A7, PRKCH, TMEM185A, CTNS, MLST8, NXT2, ABCC11, TUBGCP3, DUSP28, OR10A4, DEPDC5, GFI1,
HNMT, FNDC3B, ARSK, ATAD2, ZNF705A, PTK2B, PAPOLA, COG5, ARID2, OGFRL1, SYCP2, GSTM3, KRCC1, TUBGCP5, SKAP2, TRIM42, SEPTIN12, ACYP1, WWP1, MYO18B, MEMO1, MNS1, MRAS, TMEM126A, MAGEE1,
AMPD3, ZNF829, TDRD1, SEC31B, CACUL1, STKLD1, MEA1, MAP1S, TMTC1, SLTM, SSR3, CTNNBL1, ADRA1D, BUB1, CWF19L2, CYB5R3, TMBIM6, GNRHR, NUP43, DSG1, CMTM1, USP19, POLR1G, RPS6KC1, ADO,
SPSB3, SH2D3C, CLCN2, TMEM117, ERAP1, CLDND2, ANKAR, XRN2, CAP2, FNDC7, LARP1B, PIAS2, KRT80, CEP135, MAU2, HAUS7, VPS39, KDM2A, XRCC2, PASK, PLPP6, ZNF221, DCAF4, APLP2, TTC23L,
SOX6, ST7, FSCN1, PRSS1, CILP, TBC1D3G, TRIM60, SLC7A7, RAI14, POLR1A, ZBBX, UBL4B, CLEC2D, CMTM6, TRIM45, FAM209A, DENND6A, HCFC2, IFT54, FXYD1, ZNF92, CDC25C, CCNL1, BAG2, HIPK1,
PRSS37, KRTCAP2, CKS1B, SLC2A14, DLGAP2, MATN2, BTBD1, CYS1, CATSPERE, LEF1, SPATA19, PFKFB3, UHRF2, NTMT1, DMRT3, RPL17, ORC3, THEMIS2, ACTL7A, PLXDC1, SLC60A2, ZNF436, SLC30A3, ENOX1, BTBD7,
VPS54, LRFN4, CLPX, NXF2, BTG4, AGBL5, GRB7, ISL1, AUH, ARIH2OS, CDH24, CKAP2, TSSK4, CLASP1, P14, CDADC1, VAMP2, AP4E1, RAB27B, TBX21, CELA2A, TCTN1, KLK2, GNG5, DNAJC5B,
ARHGAP12, ZDHHC17, MAP3K15, ZSWIM2, OR5H14, CNOT4, NEU3, PRDM9, RNF133, ZNF518B, CXorf66, ARHGEF7, TMEM217, RPS6KL1, GML, MTHFD1L, IPO11, GIMAP7, NUP62, OR8B8, FNBP4, PLAAT5, HVCN1, P2RY12, KRR1,
IL4R, ZDHHC13, DBF4, IPO5, SYT16, REST, Q96MC4_HUMAN, NCEH1, VANGL1, ANKRD26, RLN1, HSPA13, ZNF732, CHMP4B, TRMT10C, ZKSCAN3, UBN2, EDEM1, ANKRD34A, WHRN, AHI1, PEG10, MAK, ERI1, TULP2,
PXYLP1, CCDC59, PAXBP1, HMGCL, GLUD2, PLAAT3, ARL6, PCNP, PRAC1, GARNL3, CBLB, GLG1, PLXNA4, PDXK, SERP1, MAMSTR, FAM9B, DDX20, ATG4C, ZNF233, DDX11, IQGAP2, ZNF329, ATXN7, ECD,
RBM7, CIRSR, ANKRD13A, ST8SIA6, SPMAP2, EDNRB, GGPS1, TDRD7, ZSCAN2, LIMS4, CYLC2, FNDC3A, KIF20B, RMI2, ZNF776, CIB4, SLFNL1, CD2BP2, RAB28, EFCAB13, KAT7, SOFU1, RNF6, COL13A1, BCL9L,
RPTOR, NOTO, CDKAL1, RTN4, CSNK1G2, ACSL1, LRP10, SMCP, XIRP2, IPO13, CETN3, MED1, NT5DC1, KHDRBS3, GLYR1, TEX28P1, PROKR2, LARS2, GNAI2, EXOC4, RIGI, SLC22A16, BOD1L2, PIGP, CDC14B,
DNAH2, PNMT, HHAT, MYO18A, ZNF257, ZNF415, GART, PIDD1, DEFB107B, GCLC, STK40, NUS1, PHLDB2, TXNRD2, FLACC1, MTM1, SNN, LTN1, MOB2, CRISPLD2, CENPU, USP32, USP37, SLC27A3, NPEPL1,
ARRB2, CTNNA2, WDR48, ZNF565, OR1J2, PKD1L1, DGCR8, TJAP1, IZUMO4, PDE11A, GOLGA1, TRIML2, SIRT4, SMARCA5, FER, C1orf159, ZFR, CDK19, DNTT, ARHGAP36, RBM28, MAN2C1, ETV5, MFN1, ARSB,
OTUD4, OR2Z1, ZNF575, UBE3B, RUNDC3A, FRAT1, ACOT9, FAM24B, UGGT2, AMPD2, RGPD2, MANEAL, BCLAF1, RCC1L, KCNT1, ETAA1, CARS1, OSBP2, HDHD5, SPATA31B1P, PARVG, ZBTB46, LY86, ALDH1B1, SLC25A3,
COX17, SPOCK1, MBD1, UEVLD, RNF182, GCNT7, SH2D6, RIF1, PALS2, SRPK3, HARS1, HMGB4, ISG20L2, OSER1, ADAM2, STRN4, SMPD1, TM2D2, SUSD3, ACVR2A, TSSK3, POTEE, ZNF846, UBAP1, SLC25A24,
TMEM220, RAB3GAP2, ICE2, NUP210L, NBR1, OSTM1, ERMARD, GAS1, POPDC1, FAT2, IZUMO2, TMC2, CYP11A1, NEDD4, ZNF687, PRSS57, RBM46, UFL1, AP3M2, FEM1C, FAM162A, PIM2, ZNF223, ABT1, WDR35,
DNAAF3, GSTM2, HAUS6, ZNF225, ZNF207, SHISAL2A, RIPPLY3, ATPAF1, DNAI2, PHC2, MSTO1, LRIT1, TRIML1, IL37, LRGUK, DTL, SLC4A9, VPS4B, CFAP46, NELFE, AACS, ZNF512, ZC2HC1C, ZBTB39, PPP3CB,
MAP2K7, KIF2C, SMC6, ODAPH, RBM48, UIMC1, PRSS8, GINM1, TRAPPC8, IKBKB, KDM5A, CAB39, QSOX2, TMEM167B, NFYA, RILP, ZMYND15, PLA1A, CNTN4, HM13, TK2, PDXDC1, IGSF10, PAQR3, GGA3,
PRKACA, SLC38A12, FAM133B, ZNF324B, UBXN7, RGS22, THRB, RABIF, CABS1, RXFP4, PGAP1, R3HDM2, INHBA, BAP1, TRUB2, RNASEH2B, FITM2, TNKS2, OR6X1, CRYZL1, TBC1D3, TBATA, CEBPZ, FRMD4B, COX20,
TARS1, ASIC3, ASXL2, PRKAG1, RPS28, LYZL4, ATG4A, CHEK1, EGR3, PCNX4, MAP7D2, OR6Q1, SFMBT1, NBEA, CABYR, GPI, TBCE, CLU, GAPT, ARHGAP27, KIF26A, CALR3, ATP6V0A1, PWWP3B, PPP6R1,
BUB3, USP2, SPAM1, ENAH, TBC1D22A, DDHD2, TASOR2, RHEBL1, JHY, GTF2H2C, ESRRB, NCAPG2, CCT5, RNF44, ZCCHC4, CLTC, CCDC91, SPATA20, PUS1, SERPINE2, LRRCC1, ZNF679, ADCYAP1, TWSG1, DUSP19,
SCEL, DHDDS, ACBD5, TAF7L, CDC50CP, KIF18B, IPO8, SNX17, DEUP1, SULF1, ZNF169, ANAPC11, MBD6, RALY, CCDC86, ADAMTS13, H6PD, ACSS1, ZMYND8, APOBEC4, VCPKMT, SETX, CEP44, ZNF607, PITPNA,
TBCD, FGF8, CDK10, S1PR3, SPECC1, PMP2, SDK2, RO60, SPACA5B, SPATA33, UGCG, SCNN1B, TMEM78, LETM2, PLCH1, ZMYM6, ETV6, CNOT8, NUP85, JAKMIP1, ZDHHC3, RPL35, SLC36A2, ANKRD27, NXF3,
ZNF841, ERFE, LDHAL6B, POLR1B, CMTR2, LMF1, CIAPIN1, TEX19, ACR, STK10, GTF2IRD2, TNFRSF10D, CTSL, TEX15, PRNT, PPP2R5C, ERGIC1, DYNC1I2, L3HYPDH, CEP85, CACHD1, HSFX1, HINFP, ODAD1, TSNAX,
ZBTB35, RPS3, TSHZ3, OPALIN, CSTF2T, METTL4, TRIM14, MRTFB, LDLRAD3, UBE3A, BCAP29, SARS1, DHX36, RGPD1, ARL4C, RIMKLB, PDE4D, ADK, DMPK, NCOA1, MINDY1, WNT1, EARS2, SFXN1, CEND1,
DHCR7, H1-7, CCDC110, AZIN2, TRIM69, USP7, KRT8, B4GALNT3, SLC25A2, BBX, TMEM156, FECH, SEPTIN14, XK, WFDC1, SLC10A1, ART3, PAXIP1, MORC1, SLC22A14, TBC1D3B, WDR6, RPL10L, ALG13, KIAA0586,
DGKH, CLASP2, COPB2, DAZ4, C18orf32, RTEL1, UBE2E2, AANAT, OR5K1, MAPKBP1, SOX5, THOC6, MAGEB18, TICAM1, POU5F2, SLC4A10, OTULIN, RORA, GGN, GPR157, TRMT112, MTDH, HIBADH, FDXR, CCT6B,
PLCB2, WEE1, ZBTB37, H3-4, WIPF2, TMEM167A, ABCA8, KPNA5, RARRES2, CAMK2B, NAPB, PCF11, TTC3, TNKS, SEL1L2, SPMIP6, PITPNB, UFSP1, ALDOA, RETSAT, RPAP1, PTPDC1, SPATA4, OR4D1, IRGC,
LPAR3, NBN, FAM187B, MICAL2, ATP8B2, AMHR2, EXOC3L2, TMEM71, SSX2IP, ARMC3, CIPC, ATG16L1, TMEM67, E9PME8_HUMAN, C1QTNF7, OR1K1, SNTA1, TBC1D14, LRRC8B, RBMY1A1, MYLK, YQ013_HUMAN, HASPIN, BCKDHB, POLL,
CTPS2, KIF2A, ZNF736, KASH5, LAMP5, USP44, DAZL, PLEKHA1, DDX3Y, PLAC9, CDH13, PRAME, BRAP, FAM9C, POLG, REG3G, NISCH, DOCK8, EIF4E, RAD17, MCCC2, ZNF480, A2M, CHMP7, SUCLA2,
MYT1L, RGS19, ADAM11, GRK2, RAD1, ADAD2, SLC25A35, NUTM1, PRPF38B, OR1Q1, BARHL1, RANBP17, HSD17B2, UAP1, PPM1J, ZNF595, ODC1, PIH1D2, RBBP5, SLC12A4, NACA2, DRC9, HINT1, SLC19A1, KRT72,
FRK, SLC25A39, NFATC4, DCBLD2, SPAG9, ZNF511, ZMYND12, CARHSP1, TELO2, SYCP3, TRIM49, PKDREJ, SATL1, GPX2, RBX1, FNTB, ATG9A, IGFN1, DNAH11, PRMT5, RFC4, TTC17, GABARAPL2, SIKE1, RANBP3,
GAL3ST4, SLC45A4, RNF14, MORC2, CDK14, COA6, ZNF133, KIF6, SLC4A3, METTL13, CHTF8, YTHDF1, PLAA, TRPM4, GRB14, PILRB, CDY2B, POLK, OR2T2, ZNF704, SAP130, MMP28, TEX12, DARS2, DDX43,
SCAND3, DRC7, NOXRED1, SASH3, SPATA6, IVD, ARG2, SLC46A2, SEC23A, KCTD17, SHISA3, MAGEA11, OR9K2, MTCL1, MATR3, IVNS1ABP, GPBP1L1, RFX3, ARGLU1, CFD, ACSBG2, CEP290, ZBTB47, IKZF2, OR8D2,
RASD1, PHETA1, SMARCAL1, EPC1, DENND6B, POLR2A, SMYD2, COL23A1, TDRD3, DRC1, ADPRM, CDKL3, UNK, TP63, GSN, VASH2, CMPK2, UNC5B, TSPYL4, TASOR, SPATS2, UBE2R2, VPS50, KLC2, ZNF772,
PNPLA6, BIRC2, NCSTN, TFAP2A, GSTCD, ARFGAP1, RHBDD1, SIRPD, MTG2, ZRANB3, RBM15, CNTN3, GEMIN4, TMEM234, ARPC4-TTLL3, BOD1L1, TOB1, PRRC2C, CBLL2, ZNF541, ARPC4, ZNF254, BAZ2A, ZSWIM3, FAM81B,
RIC8B, SLC41A2, DDX52, KANSL1, MPLKIP, ARHGEF40, RABL3, SLC44A5, MMP2, SNIP1, NIT2, S100Z, RAB11FIP3, BMP8B, DCP1B, AKAP3, SPAG16, DIAPH3, ELMO1, SEMA3C, MEIS3, PAQR7, EXO1, TSPYL1, SH3RF2,
CCDC90B, HNRNPAB, HSPB7, HECTD3, XPO5, DMTF1, LRRC37A, DMRTB1, MYRIP, FRMD1, PRND, TTLL10, PHC3, METTL23, DEFB132, SOHLH1, DECR2, AKAP13, AP2A2, MTSS1, FANCE, DCAF13, SPPL2C, ZNRF4, ZNF487,
CHKA, SLC25A36, MIP, MMUT, HIC2, ATP6V1E2, COX6B2, DEFB126, HAUS1, ASXL3, MAN1A1, ENPP2, SMN2, BBOF1, PLAAT4, TRA2A, PUF60, HS3ST1, RANBP9, TC2N, DNAAF11, RGL2, GTPBP2, ZHX3, ERN1,
DDI1, MLF2, SPEM2, INTS6, SMG6, AK4, NIBAN2, RNASE1, EIF4G3, MEF2D, NFS1, PABPC3, DHX32, PTMA, ARPP21, DRC11, ORAI1, PCGF5, ANAPC4, MLL4_HUMAN, UGT2B17, TMEM97, SH3D19, TMEM161B, MANSC1,
KCNMB2, OTOG, ARSA, FSD1, ATP6AP2, KIF1C, TLR3, GORAB, TMEM254, MRPL36, HORMAD2, CRYBG3, DYNLT1, ADPGK, PAN2, BAHD1, HSF2BP, GNA11, AGBL1, SEMA3D, ACTRT2, TEX28P2, TMEM163, INSL6, NPL,
RPS6KA1, SMIM14, NECAP2, TEKTL1, RALGAPB, DLGAP1, COMMD4, UGT8, ZNF384, CLDN14, NAE1, ARMC10, WWP2, CDH12, NAXD, RPL22L1, TOP1MT, DDX55, TIMM23, MBD2, WDR45B, TRMT10A, AFF2, ELP2, XYLB,
PDE1B, ZCCHC17, AQP5, FAM8A1, ZNF230, TLK1, SULT4A1, ARHGAP44, KGD4, EXD1, PANK2, CRCP, ATXN2L, CFAP65, OR4M2, MARF1, PRRC1, TMPRSS12, PDK3, KPNA4, ZFYVE9, ASF1B, REEP6, SPMIP9, SPZ1,
SCAPER, SYCP1, TKTL1, YOD1, NT5C3B, GTSF1, AMPQ_HUMAN, GPATCH11, GPR18, SYNE1, ARHGEF10, PHACTR4, PCBP2, AZGP1, SPAG6, BTRC, FSCN3, TUBE1, PEX5, THAP8, CDK15, RBMY1F, GALC, TSEN15, PEX12,
ZFP91, USF1, ECT2, CD300LG, ZFYVE27, SLF2, NSRP1, PAFAH1B2, SCUBE3, PODN, OR2M4, ACSL4, ALDH9A1, MEF2B, FBH1, PNMA3, WDSUB1, CATSPER2, RNF217, OR2M3, MED8, KCND1, MGAT4C, USP38, CABIN1,
BAZ1A, CREB1, SMARCAD1, ANHX, ERVW-1, REXO4, PTPN2, RASA1, SLC35F2, TJP3, WASF1, ADNP2, PFKP, PLA2G6, TMEM135, COPS7B, WDR83OS, C19orf18, TOMM6, CCDC39, TTC21B, DCTD, PLEKHM2, FIGNL1, TAF11,
AURKAIP1, SRCAP, GCC2, CLCN3, PRM1, EMSY, SLCO6A1, PTRH2, PDCD6IP, MAD2L1, DNHD1, EFR3A, ZNF318, CPS1, SMARCE1, KCTD19, TGOLN2, CWC22, LRAT, SPAG1, DCTN4, SPACA3, CYB5R2, DMC1, UGT3A1,
SARNP, CBY2, SLIRP, PFN4, C9orf72, MOB3B, SYCE3, TDRD10, ASZ1, ATE1, CSMD3, UBL3, DENND5B, CCNYL1, SPACA1, TTC21A, FBXO9, DAZ3, DHRS1, SPANXC, DIPK2A, RAD54L, MDN1, ANAPC7, DAZAP1,
IFFO1, NANOGP1, KRTAP5-9, IFT88, VPS37A, SLC66A3, ARHGEF6, SPAG11B, VWA5B1, AKAP1, IMP3, IL12RB1, C2orf69, RETREG2, SLC10A6, FAM170A, PLPP1, SYPL1, BRD4, ADGRG1, USP43, OR9A4, RPL26, C16orf46, BBC3,
ACTL6A, RPL37A, KLF5, TEX28, DR1, HSD17B3, CDH3, CNKSR2, CTTN, QTRT2, C10orf90, ZNF683, RAD52, GAD1, SOHLH2, KCNIP1, CNOT7, GPATCH8, MAP4K3, POC1B, ADAMTSL5, TSPAN5, TRPC6, TMEM68, HOXB4,
CEP104, ANKIB1, ARID3B, TBC1D7, SLC40A1, TTLL9, CFAP53, NDRG3, ZNF568, ZNF266, PIGF, ERGIC2, CDCA2, ZNF479, PUDP, PDK2, ADGB, AIDA, ZNF275, GAPVD1, MED23, CEP112, ZNF490, ZNF532, NR2C2,
SSR2, QTGAL, RC3H1, C11orf52, FHOD3, CCNB2, UBE4B, HOOK1, ISY1-RAB43, KHDC3L, FNDC1, MYOZ3, EEF1G, IHH, EFCAB5, PRELID2, TNFSF4, SPAG8, UMODL1, RHOBTB1, ZSCAN21, UBE2G1, GSTM1, IPO7, ZNF106,
GLCCI1, MKLN1, NEK8, HYLS1, BMPR1B, BMPR1A, TRIM22, HACE1, CNNM1, CBFA2T2, RPL36A, TPTE, REP15, GRID1, SENP6, SPDYE3, POFUT2, LIPJ, DCAF11, SPDYE2, SGCE, GET4, SOX9, GNAL, SLCO3A1,
NHS, ERCC6L2, PSMD1, BBIP1, TLL1, ATL2, PRSS50, MTRFR, TDRD5, ZBTB8A, NEK2, ETFBKMT, ZC3H13, PTN, MED25, PIP4K2C, NAPA, FGD5, FMNL3, GEM, ANKEF1, DNAH10, CLDN5, MAP4K4, ERP29,
POLB, MICU2, SPATA21, DYM, TRPM8, FAM209B, TBPL1, ARHGEF26, GLE1, MT1H, SMPD4, ZNF547, PRL, J3QL51_HUMAN, CALML4, NUMB, ATP2C2, PSMD8, ZNHIT6, NUP214, ZNF512B, ARHGAP11B, ERO1B, CHIC1, GDF6,
CLTCL1, ZNF672, POTED, RNASEK, EPPIN, RDH11, ZNF571, ALKBH6, NKX3-1, ASB5, BRF1, RPP38, ADAMTSL1, TMEM266, NOG, PAFAH2, DZANK1, ERG, RBM25, ZDHHC20, RBM34, IL25, THUMPD3, TDRD9, GCNA,
PPIL6, CAMSAP3, ARMC12, FBXO33, EFHD2, EBF1, LCP2, ZFP41, TTC7A, ZCCHC14, HIPK4, GSTM4, FASTK, CHURC1-FNTB, KCTD7, DCAF12, MAP3K12, SPATA31F1, SLC16A1, MS4A6E, TEKT1, ADAM30, EDRF1, SH3YL1, PPFIBP2,
ZNF700, PGK2, MEGF11, CAST, RLIG1, SFI1, APMAP, POU4F2, SLC25A32, CPXM2, TSC22D1, CGGBP1, RAB2B, OR52D1, ZNF658, ATP9B, NCOA2, NPM1, MAP3K2, UBXN11, TCP10L2, ANKRD7, RASSF8, RNF145, DEFB106A,
RTTN, CFAP91, FHL1, SIK3, ZNF140, MFSD2A, HHIP, CTSZ, SEPTIN11, PAPLN, ZNF667, MAGED1, ARHGEF12, ASXL1, USP34, PDE5A, HYDIN, PPP6R3, MAST2, MAT2A, COBL, JARID2, CNBD2, OR10J5, ABCA12,
CCDC87, SLC39A13, ODAD2, JPT1, MRPS18A, TIMM17A, ZNF711, MEX3B, DNTTIP2, ABRAXAS1, KCNJ13, APPBP2, TMEM107, ZNF724, LSM14B, SMARCC1, TLE5, GUCA1A, TIAM2, SERPINB5, SNRNP70, ZNF160, ACP3, PPP2R2D, RASA3,
TEKT3, PEMT, CES2, OR5A2, IL16, RCC1, TLR7, ZNF580, SPATA31H1, SLC39A2, CDC7, BCAR1, ZNG1E, SLC4A4, ITGA3, EIF4ENIF1, SIRT5, ACTL8, ZNF626, BRS3, MARCHF7, USP9X, GCNT2, RAD9A, DRG1,
FSHR, RASGEF1C, MEIS2, TMEM63C, SNX31, DPEP2, NOMO2, MFSD8, CTNNA1, KLK11, TNRC6B, DUOXA1, OGN, CNTROB, PGM3, MBOAT1, POM121, ADSS1, MON2, ZMYM2, HYCC2, TRIM49C, GABRB3, FANCM, RAG1,
GNPDA1, MDM4, GPAT2, IRX4, CCDC136, SRSF7, CXCL10, PSMA6, SEC61A2, FANCB, FOXA1, ASRGL1, HCCS, BPNT2, DEFB121, HELLS, ANKRD6, MS4A14, DHODH, MLLT10, ISG15, PRKD3, GRM1, AK7, GTF2B,
SETDB2, ZNF564, ACSL6, ATP5MK, DONSON, VPS13A, SEC31A, TRIM61, ZNF84, CHPT1, CNEP1R1, DCAF1, IMP4, SPMIP8, MRTFA, DPY19L2, BMP2K, CDIPT, CLDN12, OLFML2B, ADAM21, SNAI1, USPL1, SPATA31A3, CAPZA3,
STIP1, ABHD2, OR5C1, RMI1, TMEM132C, COP1, AK9, WDR93, MYOCD, RFPL4B, APOL3, KIAA2013, PLSCR2, HECTD1, REEP1, ANKMY1, SYT8, HIBCH, INPP4A, KCTD3, C2CD2, RHPN2, TPRX1, KRTDAP, SUCLG2,
NOS1, SLC66A2, TBC1D15, IL15, PRKAR2A, PHLDB3, ADAM7, AGFG1, OR6B1, TSC22D3, MFSD6L, CAPG, CDK12, KALRN, SPIRE1, CPXCR1, CASP4, TEX35, FBXO31, ZNF181, BANF2, ULK2, AATF, RMDN2, MBNL1,
OR10S1, ZGRF1, SUPT16H, RBM17, RPS26, ARL15, OR51E2, CEP85L, PRSS12, AKAP12, RSPO2, GMCL1, MOSPD2, PRORP, FBXO11, DMAC2, IMPACT, DKK2, SRSF1, RGMA, CEP95, VARS1, NAGLU, MED20, RGS11,
POGLUT3, MOGS, ALDH3A2, SLC12A7, MFAP3L, CNOT12, TNP1, IFNGR1, RAB3GAP1, PRKG1, MTR, LUZP1, ZNF638, OSGIN2, MXD3, CCNA1, DNAJB12, ZNF502, RPS11, CDK17, DDX53, PAIP2, AKR1E2, SOSTDC1, LIAT1,
ELAVL2, AJUBA, SPATA22, ZNF726, TARDBP, WASHC3, ECM1, CAPN11, CENPP, CRYZ, DUSP15, PPP6R2, TAPT1, BRSK1, TBC1D3F, HSPBAP1, CRY2, ACTA1, CYTH1, VPS35L, PELP1, DSE, ASPG, GIGYF2, MPP7,
PEX11G, ADAM29, MIS18BP1, PRSS58, TSPAN31, SLC46A3, GARIN4, PHF19, MCAT, IL13RA2, CENPI, PLEKHB2, PHTF2, LEPROT, DZIP3, PKMYT1, HSPA14, SPATC1, ENKUR, GOLGA6A, TAF8, SLC61A1, LOXHD1, STK31, PIWIL4,
JAG1, INTS2, EXTL3, ZNF420, SPDYE1, PPP3CC, GPX4, MATK, ECM2, SHOC2, NCBP1, EPPK1, SPOUT1, DNAJC27, HSD3B7, KDM4D, TSC1, TGFB1I1, C9orf78, AHCYL1, ENPP3, KTN1, CABLES1, ZNF510, PRNP,
DDX24, NXN, GASK1A, PAAF1, DMRTC2, PROKR1, LPAR6, CEP76, PITRM1, MAD1L1, PLCL2, KNSTRN, ENSA, KRAS, DNAH17, TMEM18, C9orf57, RGS3, MCM10, OR52N5, SCNN1D, OR5H1, ASAH1, ARHGAP11A, MAP2K4,
MINDY3, NME5, TMEM245, PM20D2, LINC02912, NOX5, USO1, GPRC5B, IFT74, WDR47, MTFR2, SPCS2, RPL15, MALT1, GNS, CNNM3, CPNE4, KCNK6, ZNF93, KSR2, EDNRA, WT1, MTCH1, ADAM32, PLA2G2A,
PBX4, PROK2, TYW3, ITGB3BP, FLYWCH1, ZWILCH, CCDC93, RPS17, ZNF10, RASL12, IKBIP, TRPV1, TBX1, RAD50, ACTRT1, EIF3A, LTF, RINT1, MMS22L, PGAP2, LYSMD3, CCDC6, VARS2, ATRIP, ASPSCR1,
FCER1A, SEC13, ZNF543, RSRC1, FBXL5, OR1C1, C2CD3, CUL4B, NKIRAS2, KLK6, HDAC4, PCDHA8, ST13, DENND2B, PDIK1L, OTUD7B, DISP1, BRD8, SLC25A1, TAOK2, RBM26, SCAF4, GRAMD1C, WAC, TBC1D10B,
SHTN1, PCDH20, PALD1, DDX4, CYB5R1, AR, SUSD2, SOD2, P2RX2, RUSF1, RFX1, SPATA16, FTL, PLEKHM3, ZNF267, DBN1, SF3B3, ZFP69, EFNB3, RNF148, KNTC1, ZCCHC8, RPL21, KCNN4, KANSL1L,
INCENP, TTLL1, PEX19, STOX1, EPS8, DHX29, DEFB124, RPS23, TACC2, SMIM20, KRT10-AS1, CSE1L, CEACAM19, PDPR, DRC8, EMC10, COG2, LCMT1, RPS12, TMEM11, INTS3, MARCHF8, GRSF1, PPP3R1, CCDC62,
RNF19A, PSMA3, MORC4, SKA3, ALDH5A1, DIPK1C, ZNF546, TMEM25, TESK2, SERPINH1, RAB11FIP4, FBLIM1, PSTPIP2, ATP5F1A, KPNA1, SLC38A9, GALNT7, JAZF1, NDUFAF3, ZNF184, TSLP, NT5C3A, CCDC70, OR52I2, BLTP1,
LDHC, CCZ1, AFG2A, FKBP5, EMC1, NANOGNB, PBK, EFHB, PREPL, ZSCAN29, ZNF785, PDE8B, CFAP52, THRA, STARD5, FAM186B, SNAP23, SNAP91, MYL2, CYB561, XAF1, TPCN2, OXCT2, DMRTA2, MAMDC4,
PPM1N, TUBG1, NUP160, TMC5, EFCAB12, RSBN1, COX6A1, BPIFB1, TAC1, NEK5, TSPYL2, RAB40C, NMUR1, VPS41, NCOA6, ADAM33, TEX14, ACE, ZNF816, CUL5, PABPC5, RNASE11, OR7A5, SPANXB1, PTPN3,
HTR7, AKAP14, KDM4B, SLAMF1, TKTL2, SCYL3, LUM, MLLT6, EIF3L, CFAP70, KIDINS220, CGREF1, ZBTB26, UBE2L3, HDAC5, TSPAN1, SIAH1, SGO2, ZMPSTE24, CRISPLD1, PHF13, MCU, ESR2, RAB18, ERCC2,
RAG2, PRKRA, CRY1, IQCN, CS, FAHD2B, ZNF548, HSFY2, LZTFL1, CDIP1, NEDD4L, MAGED2, TSHZ2, HPGD, KANK1, RNF212, SMC1B, PCDHGA11, SPPL3, DDHD1, DAW1, MTNAP1
